Dusp26
Mus musculus, miEAA, miRTarBase mature

microRNAs (6):
- mmu-miR-509-5p
- mmu-miR-412-3p
- mmu-miR-7b-5p
- mmu-miR-1903
- mmu-miR-335-3p
- mmu-miR-1983
